Gene set: L-alanine transport
Species: Homo sapiens
Database: Harmonizome dataset GO Biological Process Annotations 2023
Description: The directed movement of L-alanine, the L-enantiomer of 2-aminopropanoic acid, into, out of or within a cell, or between cells, by means of some agent such as a transporter or pore. (Gene Ontology, GO_0015808)
Link: http://amigo.geneontology.org/amigo/term/GO_0015808
Set type: biological process
Association: gene-biological process associations from curated gene annotations
Measurement: association by literature curation

Genes (8):
- SFXN1 (sideroflexin 1)
- SLC1A4 (solute carrier family 1 member 4)
- SLC36A1 (solute carrier family 36 member 1)
- SLC36A2 (solute carrier family 36 member 2)
- SLC36A3 (solute carrier family 36 member 3)
- SLC36A4 (solute carrier family 36 member 4)
- SLC38A3 (solute carrier family 38 member 3)
- SLC38A5 (solute carrier family 38 member 5)
